pleopod
Homo sapiens, Harmonizome dataset TISSUES Text-mining Tissue Protein Expression Evidence Scores

One of the paired abdominal appendages of certain aquatic crustaceans, such as shrimp, lobsters, and isopods, that function primarily for carrying the eggs in females and are usually adapted for swimming. (BRENDA Tissue and Enzyme Source Ontology, BTO_0001790)

Set type: tissue
Association: protein-tissue associations from automated text-mining of biomedical literature
Measurement: association by text-mining

Genes (31):
IFRD1, SELENOM, PLCH2, RACGAP1, GDF11, AGO1, TUB, ATP5PO, MNT, RFXANK, PIWIL1, MYBPC1, HOXA9, SARS1, FBXO17, ADORA2A, DNAH8, TSKU, ALPP, ABCC8, HSPA4, HPGDS, MSTN, TUBA1A, MYH6,
SOD2, MGAM, TXN, TMEM132D, HSP90AA1, CTSB
